Organism: Danio rerio
Source: ZFIN single-gene phenotypes, by affected structure or process
Aspect: zebrafish anatomy

Genes whose perturbation gives this phenotype (3):
- ctcf (CCCTC-binding factor (zinc finger protein)): (absent) WT + MO3-ctcf ZDB-PUB-110207-26
- prdm1a (PR domain containing 1a, with ZNF domain): (aplastic) prdm1a<m805/m805> ZDB-PUB-080519-4
- tbx1 (T-box transcription factor 1): (aplastic) tbx1<tu285/tu285> ZDB-PUB-001017-2; (aplastic) tbx1<tm208/tm208> ZDB-PUB-001017-2

Phenotype: ventral transverse
Ventral branchial muscle that runs diagonally from near the horizontal midline at the caudal end caudal to the ventral side at the  rostral end. The ventral transverse muscles are paired and there is a pair in each branchial arch.
Identifier: ZFA:0000608
Synonyms: transverse ventralis; transversus ventralis
Parent terms: is a branchial muscle
